microRNA set: SLC52A3
Species: Homo sapiens
Database: miEAA, NPInter mature

microRNAs (1):
hsa-miR-106b-3p
